Disease: pancreatic ductal adenocarcinoma
Species: Rattus norvegicus
Database: Alliance of Genome Resources disease annotations
Description: A pancreatic adenocarcinoma that derives from pancreatic duct cells.
Identifier: DOID:3498
Synonyms: ductal adenocarcinoma of the pancreas; pancreatic tubular adenocarcinoma; PDAC
Parent terms: is a pancreatic ductal carcinoma; is a pancreatic adenocarcinoma
Child terms with annotated genes: pancreatic adenosquamous carcinoma (1)
Evidence codes: IEA electronic annotation

Associated genes (44):
- Hras (HRas proto-oncogene, GTPase): implicated via orthology, IEA based on Ras85D (Dme)
- Tp63 (tumor protein p63): implicated via orthology, IEA based on p53 (Dme)
- Pld1 (phospholipase D1): marker via orthology, IEA based on PLD1 (Hsa)
- Hspa8-ps23 (heat shock protein family A (Hsp70) member 8, pseudogene 23): marker via orthology, IEA based on HSPA8 (Hsa)
- Tgfbr1 (transforming growth factor, beta receptor 1): implicated via orthology, IEA based on TGFBR1 (Hsa)
- Tgfb1 (transforming growth factor, beta 1): marker via orthology, IEA based on TGFB1 (Hsa)
- Tgfb3 (transforming growth factor, beta 3): marker via orthology, IEA based on TGFB3 (Hsa)
- Got1 (glutamic-oxaloacetic transaminase 1): implicated via orthology, IEA based on GOT1 (Hsa)
- Vegfd (vascular endothelial growth factor D): marker via orthology, IEA based on VEGFD (Hsa)
- Ccne1 (cyclin E1): implicated via orthology, IEA based on CycE (Dme)
- Cdk4 (cyclin-dependent kinase 4): marker via orthology, IEA based on CDK4 (Hsa)
- Smad2 (SMAD family member 2): marker via orthology, IEA based on SMAD2 (Hsa)
- Hrasl1 (HRas proto-oncogene, GTPase like 1): implicated via orthology, IEA based on Ras85D (Dme)
- Agr2 (anterior gradient 2, protein disulphide isomerase family member): marker via orthology, IEA based on AGR2 (Hsa)
- Tp53 (tumor protein p53): implicated via orthology, IEA based on p53 (Dme)
- Pik3cg (phosphatidylinositol-4,5-bisphosphate 3-kinase, catalytic subunit gamma): marker via orthology, IEA based on PIK3CG (Hsa)
- Rala (RAS like proto-oncogene A): marker via orthology, IEA based on RALA (Hsa)
- Calr (calreticulin): implicated via orthology, IEA based on CALR (Hsa)
- Eif5a (eukaryotic translation initiation factor 5A): implicated via orthology, IEA based on HYP2 (Sce)
- Ccne2 (cyclin E2): implicated via orthology, IEA based on CycE (Dme)
- Fubp1 (far upstream element binding protein 1): marker via orthology, IEA based on FUBP1 (Hsa)
- Nras (NRAS proto-oncogene, GTPase): implicated via orthology, IEA based on Ras85D (Dme)
- Hspa8 (heat shock protein family A (Hsp70) member 8): marker via orthology, IEA based on HSPA8 (Hsa)
- Kras (KRAS proto-oncogene, GTPase): implicated via orthology, IEA based on Ras85D (Dme)
- Foxm1 (forkhead box M1): marker via orthology, IEA based on FOXM1 (Hsa)
- Rac1 (Rac family small GTPase 1): marker via orthology, IEA based on RAC1 (Hsa)
- Ccnd1 (cyclin D1): marker via orthology, IEA based on CCND1 (Hsa) | implicated via orthology, IEA based on CCND1 (Hsa)
- E2f1 (E2F transcription factor 1): marker via orthology, IEA based on E2F1 (Hsa) | implicated via orthology, IEA based on E2F1 (Hsa)
- Mir155 (microRNA 155): marker via orthology, IEA based on MIR155 (Hsa)
- Ptprb (protein tyrosine phosphatase, receptor type, B): marker via orthology, IEA based on PTPRB (Hsa)
- Mir494 (microRNA 494): marker via orthology, IEA based on MIR494 (Hsa) | implicated via orthology, IEA based on MIR494 (Hsa)
- Tgfb2 (transforming growth factor, beta 2): marker via orthology, IEA based on TGFB2 (Hsa)
- Cfhr2l1 (complement factor H-related 2-like 1): marker via orthology, IEA based on CFHR3 (Hsa)
- Cd59b (CD59b molecule): marker via orthology, IEA based on CD59 (Hsa)
- Hsc70-ps1 (heat shock cognate protein 70, pseudogene 1): marker via orthology, IEA based on HSPA8 (Hsa)
- Eif5a2 (eukaryotic translation initiation factor 5A2): implicated via orthology, IEA based on HYP2 (Sce)
- Akr7a2 (aldo-keto reductase family 7, member A2): marker via orthology, IEA based on AKR7A2 (Hsa)
- Ptprm (protein tyrosine phosphatase, receptor type, M): marker via orthology, IEA based on PTPRM (Hsa)
- Pik3r2 (phosphoinositide-3-kinase regulatory subunit 2): implicated via orthology, IEA based on PIK3R2 (Hsa)
- Smad4 (SMAD family member 4): implicated via orthology, IEA based on Med (Dme)
- S100a8 (S100 calcium binding protein A8): marker via orthology, IEA based on S100A8 (Hsa)
- Vnn1 (vanin 1): marker via orthology, IEA based on VNN1 (Hsa)
- Tp73 (tumor protein p73): implicated via orthology, IEA based on p53 (Dme)
- Glipr2 (GLI pathogenesis-related 2): marker via orthology, IEA based on GLIPR2 (Hsa)
